Gene list: BDCM HAEMATOPOIETIC AND LYMPHOID TISSUE
Species: Homo sapiens
Database: Enrichr library Cancer Cell Line Encyclopedia
Set type: genes highly expressed in a cancer cell line relative to other lines
Resource: https://portals.broadinstitute.org/ccle/home

Genes (226):
SEPTIN1, ABCA6, ABCD2, ABI3, ACSBG1, ADARB2, ADGRD1, ADPRH, AICDA, ANGPTL6, ANKRD37, APOL3, ARMH3, BATF, BCL2A1, BFSP2, BLK, BTLA, C20orf204, CACNB4, CAMK4, CARINH, CCL22, CCL25, CCL4,
CCR10, CCR6, CD19, CD22, CD226, CD27, CD300A, CD48, CD79A, CD80, CD86, CDK5R1, CETN1, CETP, CFAP57, CHI3L2, CLIC6, CLNK, CLYBL, CMKLR1, CNR2, COL24A1, CPNE5, CPOX, CR1,
CR2, CTNNA2, CYSLTR1, DAPK2, DNASE1L3, EBI3, EHMT1, EMID1, ENTPD1, EPHB1, FCER2, FCGR2B, FCMR, FCRLA, FGD2, FGR, FSD1L, GABRB2, GCSAM, GHR, GIMAP1, GIMAP4, GIMAP6, GIMAP7, GIMAP8,
GLT1D1, GNGT2, GPM6A, GPR15, GPR183, GPR55, GRAP, GRAP2, GRIP1, GUCY1B1, GUSBP11, GVINP1, HAAO, HCK, HECW2, HESX1, HLA-DOB, HLA-DQA1, HLA-DRB6, HMX2, HVCN1, IGHD, IGHM, IGHV1-69, IGHV3-23,
IGHV3-7, IGLV4-60, IKZF2, IKZF3, IL16, IL18R1, IL18RAP, IL21R, IL2RB, IL3RA, IL4I1, IPCEF1, IRF4, IRF5, ITGB7, KCNA1, KCND2, KCNIP2, KCNMB1, KCNN3, LGALS14, LILRB1, LINC00158, LINC00327, LINC00515,
LINC00528, LINC02909, LOC100130950, LOC100133612, LOC100192378, LOC100505606, LOC100505746, LOC100506762, LOC100507006, LOC100507575, LOC100507616, LOC283194, LOC285286, LOC285819, LOC285972, LOC338817, LOC390940, LOC728175, LRRTM4, LTA, LY86, LY86-AS1, MCOLN2, MDN1, MEI1,
MEOX1, MIR155HG, MNDA, MS4A1, MS4A14, MS4A7, MYO3B, NAPSB, NCKAP1L, NEXMIF, NOD2, NRG2, OTOGL, P2RY10, PARP15, PASK, PEX2, PEX26, PIEZO2, PIK3R5, PIK3R6, PILRA, PKHD1L1, PLEK, PLXNC1,
PNOC, POMC, POU2AF1, PPEF1, PPP1R16B, PRR18, PUS10, RASAL3, RGS6, RGS9, RNASE6, SELL, SEPTIN4, SLAMF1, SLAMF6, SLAMF7, SLC6A4, SLCO5A1, SMIM21, SNX11, SNX20, SP140, SP4, SPIB, STAG3,
STX11, TBXT, TET2, TEX9, THEMIS2, TIMD4, TLR1, TLR10, TLR6, TLR7, TMSB4Y, TNFRSF13B, TNFRSF17, TNFRSF8, TNFSF14, TNN, TRAC, TRAF1, TUBA8, UNC13C, UPB1, VASH2, WDFY4, ZBTB32, ZFAT,
ZNF81
